Hadronyche sp. 20: curated Gene Ontology annotations
Source: UniProt-GOA
Evidence codes: EXP inferred from experiment

extracellular region (cellular component, GO:0005576)
- Q5D231 (U1-hexatoxin-Iw1a): located in, EXP PMID:15979762
- Q5D229 (U1-hexatoxin-Iw1d): located in, EXP PMID:15979762
- P0C1R3 (Delta-hexatoxin-Iw1a): located in, EXP PMID:15066415
- Q5D230 (U1-hexatoxin-Iw1b): located in, EXP PMID:15979762
- Q5D228 (U1-hexatoxin-Iw1c): located in, EXP PMID:15979762
